PD232323
Homo sapiens, Probes & Drugs

Targets (4):
- CASP1 (caspase 1): biochemical pActivity 5.6
- CASP7 (caspase 7): biochemical pActivity 5.5
- HSD17B10 (hydroxysteroid 17-beta dehydrogenase 10): biochemical pActivity 5.15
- LEF: biochemical pActivity 6.5
